Organism: Homo sapiens
Source: GTRD 20.06 (part 1 of 5)
Method: at least one ChIP-seq meta-cluster of the factor in the promoter, -1000 to +100 bp from the transcription start site

Bound genes (14488):
ENSG00000274075, DDX42, TBC1D8-AS1, CREB3L4, RBM10, LOC124904695, ADAD2, TANK, AP3B1, METTL25, ENSG00000280132, LPGAT1-AS1, HCCS-DT, TWSG1-DT, LINC02247, KDELR1, FRMD6-AS1, METTL4, CDC20-DT, ENSG00000277830, NOL6, POLR3GL, CLCN7, COPA, PHETA1,
PAWR, CD109-AS1, ABCA1, SMAP2, DHX29, EIF4A3, AP1B1, CCDC77, ENSG00000228801, AC018653.1, ELOVL2-AS1, CD99P1, AL035701.1, POC1B-GALNT4, FBXO11, NUDT6, ZNF514, PRKAB1, TFE3, C2CD4A, LOC100506235, RPL7, WDR5B-DT, MRPS34, RPS21-DT,
ZNF623, VDAC1, ARHGAP40, CCNE1, ZBTB37, RPL34-DT, GGACT, EMC6, LOC105376314, PON3, WDR82, KCTD9, SNX33, SNORD43, ZFX-AS1, ENSG00000251131, MIR205HG, VIPAS39, ANXA6, ZNF740, ENSG00000258881, SPATA7, TTC9, RNA5SP289, RCC1L,
ZNF496, TNFRSF8, LARGE1, RRAGA, SGO1, RPL7L1, RANBP1, C12orf57, RASSF9, LINC03062, EFCAB13, NAPSB, ACTN4, MIR6853, CHD4, SNRPD3, CFAP73, STYXL1, ATP5PB, AL022100.2, CYBA, MIR4293, CNTROB, ENSG00000270136, AC084018.2,
MIR129-2, TXNDC17, POM121, B4GALT7, SLC35A4, NQO1, ZEB2, HAPSTR1, LINC00327, POMP, SCAT1, HRH3, LINC02324, AC008507.2, CNOT7, INPP5B, TREX1, EFHC1, MMP24OS, WDSUB1, ROGDI, MAGED2, AC015853.1, LOC124900375, ZSCAN5A-AS1,
MIR3178, FAAP100, ENSG00000279114, DNAJB11, SEPTIN7P2, PELI3, AL157400.5, ENSG00000230185, RPL23AP21, ENSG00000267059, SQLE-DT, MPHOSPH10, ATIC, DACH1, ACY1, NDRG2, CXXC4-AS1, MEST, AP001469.3, ENSG00000255292, ENSG00000223734, HMGN1, PPP1R13L, CFAP251, ENSG00000228485,
PTPMT1, TTC16, CFDP1, GATAD2A, AC010325.2, ZBTB9, ZMYND10, DDI2, ENSG00000235035, TCIRG1, ZEB2-AS1, BAG6, ESAM-AS1, LRRC40, GHRLOS, GSS, CABLES2, SNORA68, CCDC102A, NCSTN, ENSG00000259984, CRLF2, ENSG00000228624, FIS1, LOC124901355,
TTL, PSMG4, LOC101927993, FAM222B, MPI, ENSG00000204060, DKC1, PDCD10, AKAP17A, ENSG00000279086, EMC4, DERL3, AC022784.3, FGFR4, ENO3, LRRC57, BRME1, ZNF529-AS1, PPP4R2, PPAN, TNFRSF1A, NOD2, ENSG00000283590, DPH7, CDK2AP2,
CCR7, GLIPR1L1, WDR75, ULK4, PIK3R2, MIR765, AC006238.1, ACTR1B, CNOT8, DPM1, ZNF140, TIGD7, HSPA5-DT, AVEN, OR10J2P, HDGF, NPHP4, SLC36A4, ENSG00000226659, ZNRD2, WDR70, ESYT2, ZNF583, NEK2-DT, ENSG00000231102,
RNVU1-14, CDRT4, WDR27, MOGAT2, NOMO3, MIR1237, TDRD7, CUTC, ENSG00000246115, ENSG00000283408, FSCN3, AGPS, VSX1, ENSG00000280671, RPAP3, DBI, LOC124900464, EGR1, WEE2-AS1, LINC00853, ACYP1, FAM228B, MAPK6, VRK2, ENSG00000237307,
USP21, AC104187.1, CARMIL2, AC078850.2, CTNS, POLR2M, ENSG00000254607, SST, TRIM13, IFT80, AL357127.1, MYO18A, DDIT4, PDF, MRPL40, STAMBP, STATH, PRKAR1A, AL391069.3, NIPAL3, SEM1, NUP58, HLA-DOA, NKIRAS2, NPAT,
CDHR3, RFFL, BCAP31, MIR4749, SLC23A2, HILPDA-AS1, FAF1, ZFYVE28, IL12A-AS1, ENSG00000253535, DDX31, ERBB2, MYL6, ENSG00000260170, SUPT3H, NTAQ1, CAP1, FAM135A, C4orf46, CLTB, TKT, LINC02458, ENSG00000272524, ZFTA, AC132872.1,
ENSG00000272752, HMGN2, DPH6, ENSG00000258777, RPSAP46, AL627171.1, GMEB1, ISOC1, PPP1R11, BUD13, RAPGEF6, PEBP4-AS1, ADD3-AS1, CCZ1, TDRKH-AS1, FXYD6, CNTNAP1, ENSG00000269961, SOD1, VIM-AS1, PSORS1C1, PNMA1, EXOC8, TMEM274P, PIGM,
NQO1-DT, TOP1, EAF2, ENSG00000187103, CAPNS1, AC099811.5, ENSG00000267120, SCAMP2, IGKC, ZCCHC8, FLAD1, DCAF15, VEGFB, RBM41, TDRD9, PEX19, EXOSC6, PROSER1, ZNF550, CAMTA1, BRCA1, CNOT12, TOM1L1, PVT1, TCF19,
SEPTIN2, ENSG00000233246, TEP1, PKD2, PTGIR, RNU4-75P, KCNIP4, HMOX1, AC011445.2, TRGV7, EMP3, LGR4-AS1, GALT, SERF2, TP53I11, SWSAP1, STPG4, EEF1A1, MRPS11, CD8A, ENSG00000265008, AC010894.3, FKTN, RGL1, METAP1D,
SHC2, GOLGA7B-DT, TOMM22, TOR4A, LINGO1-AS2, SLFN13, ABCA11P, OXTR, KMT2C, MECOM, HMGCS1, STAT1, TTC7B, ENSG00000268364, KIAA1191, CFL1P1, NOA1, CRK, PNKP, MTNAP1, TMEM94, NIPAL2, RHOQ, HPS5, CLN8-AS1,
RAB11FIP4, LRRC14B, P2RY10, AL445645.1, ZDHHC12, SULT1D1P, TRIM46, DDX19A-DT, AP5B1, SRP19, ENSG00000271040, FFAR2, SLC6A12, LYSMD2, RALBP1P1, MAP3K12, CNBP, NUBP2, BORA, ZNF763, AL512380.2, ZNF790, LOC122526780, CEP15, ANP32A,
ENSG00000277966, PLPP6, RNU6-638P, RPS6KA2, NFKBIE, TRIM22, LINC01603, PGBD2, HSD17B14, YAE1-DT, RBBP5, BNIP3P10, UFSP1, DNAJC9, STAG1-DT, HGH1, ABHD14A-ACY1, ENSG00000281571, MAU2, NOL10, ENSG00000258957, CACNA1H, ARL6IP4, SCTR, CCDC106,
CEP350, CIROZ, HASPIN, MTHFD2, ADCK1, UBXN7-AS1, ARL2-SNX15, TPST1, CYP4F12, RHOH, TXNL1, PBLD, ENSG00000237279, TRAF7, ICAM2, STK24, DDX59, AC073912.1, MISFA, PMS2CL, LRWD1, ENSG00000231292, ENSG00000255039, NOP2, MARF1,
EPHB3, RAB11B, TEX2, MTCP1, POLD2, KIAA0232, LINC01353, LMNA, MRPL14, AKAP7, CUL4B, CATIP, SKIC8, FBXO28, LOC102723324, ENSG00000151327, PRKCB, LINC01116, SNHG25, POFUT4, GPALPP1, SEC23B, ENSG00000279306, ENSG00000226641, DSN1,
FLJ33534, LINC02739, ZHX3, ORAI1, E2F8, PIN1, CLN6, CKAP2L, HERC3, GRHL1, HIPK1-AS1, BLNK, TTC12, WDFY1, SLC38A2-AS1, AC007686.2, IFNLR1, ATP9B, WHR1, MUS81, PORCN, ENSG00000249096, XRCC2, ENSG00000230682, TXNIP,
TPT1, ENSG00000256353, USP54, WDR38, PRICKLE1, TNFAIP1, VPS26A, ATXN2, DCP2, L2HGDH, BCAS4, ENSG00000268790, GRAMD1A, PLAA, DNAH14, DHDDS, MOCS3, DYM, PHKA2, CLIP2, MRPS33, FAM86JP, BACE2, BMPR1B, PLA2G2D,
ETF1, TENT5C, SUCLG2, PHLDB2, ITGA5, NMNAT3, GNB2, HEATR6, ISOC2, ENSG00000239432, CFAP210, ENSG00000231881, EIF3G, ENSG00000279691, SIAH2, ENSG00000272894, PRDM8, ZEB1, SLC4A2, ACP6, AC020559.1, ST7L, MYO19, ZNF718, ZFHX3-AS1,
ANKRD10, RPL17P15, TUFT1, GORAB, ENSG00000272162, ENSG00000234142, MYOCD, HLA-F, SMC3, YBX2, ENSG00000256948, LPP-AS2, MACROD1, BRF1, XPO5, TRMT10A, KANSL1, NASP, MTBP, HAUS3, HSPG2, MINDY1, AC107074.1, LOC124904631, LOC124905170,
FBXO24, ENSG00000229862, MSL3P1, FOCAD-AS1, GAS1RR, TMEM115, ZNF273, XKR6, ENSG00000272800, ENSG00000269755, N4BP2L2, WDR43, UBAP2L, TRAJ48, GNAI3, PHF11, RNF141, SBNO1-AS1, ENSG00000268744, AP1S1, REST, LINC02356, ANXA3, MHENCR, IL10RA,
NSMAF, ADI1, NR2C1, CES1, OSTC, MSTO1, LEFTY1, PPIB, ARHGAP45, UQCRH, RGS12, SREBF1, ZNF277, ZNF48, PPM1K-DT, ENSG00000248161, CELSR3, ZNF777, EPOR, PABIR2, PEX26, PEAK3, BLOC1S5, IL15RA, RNASEH1-DT,
VARS2, MYMK, CCDC74A, PHF20L1, CDK1, ZNF25, KDM4B, TASOR, CCDC43, NPPB, ENSG00000277611, GGCT, RNY4P3, RAE1, AC008686.1, ZNF428, SCAPER, KLHL18, HECTD4, CCNJ, GOLGA1, MAP1S, UTP25, GPNMB, GEMIN7,
SMIM14-DT, MRPL46, ABITRAM, THOC3, ENSG00000277828, ENSG00000279155, ENSG00000270419, ENSG00000253549, MED28, MRPL47, PRRT1, POM121L2, TMEM161B, BISPR, SSR3, ENSG00000267858, ANKRD6, FBXL20, TICRR, SNRPF, LOC100507250, TRA2B, BBS12, PDE4A, KIF5B,
MSL2, DTWD2, RECK, AL357078.1, TBC1D5, GUCY1A1, PRRT2, AC003991.1, ZNF830, SEMA7A, RYK, AC004471.2, LRRC58, APOL6, TFAM, AP003472.2, POLR3E, ENSG00000064489, ENSG00000229853, CS, RPL31, ENSG00000227262, SMARCAL1, ASPSCR1, APBB1,
SLC9A3-OT1, METTL2B, ENSG00000236527, SSR1, ENSG00000246560, ENSG00000224032, SMYD3, ILRUN, TRAF4, ZNF248, PDLIM2, COX6C, YWHAZ, ENTPD3-AS1, SNX25, CCDC9, ENSG00000279259, S100PBP, LGALS1, TIMM13, USP40, SLC39A8, LOC105371083, TOM1L2, COMMD1,
MTRF1L, ENSG00000231471, SRP72P2, LZTR1, TICAM1, VDAC2, SLC35D1, TBCD, PIWIL2, RAB40C, KRABD2, ENSG00000244036, ENSG00000164053, DNAH10, LRP8, RAB34, TMEM30A-DT, AC009495.3, FNIP2, ENSG00000241493, ENSG00000259788, XYLT1, ZNF800, RWDD1, GNPNAT1,
GPHN, SNHG20, PACC1, PPP1R13B-DT, MINPP1, METTL14-DT, ZBED4, NOD1, CKB, ENSG00000234678, KIF26B, ABRAXAS1P1, GPSM3, SLAMF1, PTMS, TMA7B, MINDY2-DT, MTIF2, SLC15A4, TRMT10B, SOBP, GTF3C2, TBP, FBXO25, KRTAP5-14P,
DMC1, ARHGAP5, CDK18, TSC22D1, USP53, ZNF487, ADGRD1, ENSG00000223403, LRRC20, AKT2, RP1, RNU12, CBX3, NIPSNAP2, RBL2, C19orf53, ZNF107, NXN, TBXAS1, LINC01623, CENPP, YIPF3, ENSG00000254483, SON, SLC8B1,
CEP70, BATF3, IFT22, ASF1B, ERVK3-1, SH3PXD2A-AS1, ATL1, KLHL28, PLBD2, RBM4B, EIF4E2, MAP2K1, KAT6B, HPS3, PDIK1L, CCNB1IP1, TNXB, ENSG00000271443, NDUFAF7, ENSG00000262691, IP6K2, ZBTB41, DUSP4, UBE4A, C6orf47,
POT1, TRUB2, GOSR1, FASTKD3, TTLL1, RSRC2, SUMF2, CTDP1-DT, FABP5P3, ULK1, PLEKHB1, ATXN7L3, GSTZ1, BCLAF3, LINC00604, GNL1, GTF3C6, ANTXR1, RNF24, MLLT10, SUPT5H, KCNH1, ENSG00000218261, ENSG00000246334, SERHL2,
CAV3, FHIP1A, NAIF1, APPL1, ANKRD40, CPNE8, SPOPL, CCR5, ENSG00000278863, WDR35-DT, CTSS, HSPA2, TRMT1, ZNF574, CFAP43, BOLA1, SLC19A1, TAF4, STN1, GGPS1, TEX264, SLC33A2, ENSG00000273734, DHX15, RFX7,
LINC02984, AC016405.2, PEX6, CWF19L1, MIR3679, ZNF341-AS1, ELF2, TNFAIP8, SMG1P1, RPL27P1, IPO8, DPP9, RNVU1-26, TCP11, ENSG00000269388, SNORD51, AL031432.3, AKR1B15, P2RY8, PTPN22, NSA2, AC026691.1, SPIB, HIKESHI, ADAMTS7,
TMEM201, GEMIN5, LINC00667, SNORD12C, NCF4, MZF1, MKRN1, LCN10, RAD21, RBBP4, FTO, MT-CYB, DDX39A, ENSG00000268230, DNAJC28, SHISA5, ZNF282, EXOSC8, TMEM217, SLFN5, STIM1-AS1, CCNB2, PPIL2, RPS6KC1, CDS2,
LHPP, ACACA, MTCO1P52, ENSG00000271278, PREP, HYMAI, SSBP1, BTG1, MTHFD1L, PIGU, EIF4G2, ASH2L, RPSAP31, ENSG00000279174, MED20, STK16, ZCCHC10, R3HCC1, MFN2, AC132872.2, RPS6KA3, ZKSCAN2, ZNF816-ZNF321P, ATP6V1H, RNU1-1,
PNMA3, AC068831.6, AC243965.2, SKIC3, PWWP3A, PARGP1, BEND3, NCK1, GFI1, BAG3, DUSP6, LOC124902923, QSOX1, TNFRSF12A, PDE6D, PPIG, SLC15A3, SYNJ2BP, GRB7, MYO3B, TRAK2, NDUFAF4, WTAP, FGD2, ZFAND1,
B3GALT4, RPGR, SGCE, RNU5F-1, PRKD2, BRD3, BLMH, ZGPAT, ZBTB1, SYS1, SEC61A2, TBCCD1, ZNF266, MIR1245B, LOC100421910, PTPN18, NTF4, TRMT61B, NCAPH, ENSG00000272192, IFT172, HIP1, ARL6IP6, MCPH1-DT, LINC00881,
MTPN, AC026202.3, ENSG00000267986, ANAPC7, KCNT1, ORC1, STK35, CACNB1, GFY, ENSG00000228262, NACC1, RSPH3, XPO7, FMNL1, CACNA1D, GPCPD1, TSTD3, DOT1L, DPF3, UBR4, LZTFL1, LIPT1, H2BC15, AC068790.6, CAMKK2,
SYT14, SLC36A1, TUT7, SNCAIP-AS3, FUCA2, UBE2Q1, PRAF2, TMEM120B, ENSG00000263682, ENSG00000263293, TIPARP, FLJ38576, Z95114.4, ZMYM3, PSMD6, PHF8, GASK1B-AS1, IVL, EMILIN2, AC103724.3, RUSC1, NBPF11, HHEX, TOR3A, ZNF366,
INSIG1, NAGPA, STING1, KCTD13, GMFB, SLC37A4, LDB1, TRIM39, ENSG00000263154, VPS8, CAPRIN1, ENSG00000267334, ZNF611, TP53BP2, CSNK1G2, IDH3B, GRN, H2BC17, ZHX1-C8orf76, RBM26-AS1, LRPPRC, AC021491.1, CBY1, VWA8-AS1, LITATS1,
SLC35C1, SGO2, ATP8B1-AS1, C1QTNF6, ENSG00000259843, FGGY, ENG, ENSG00000272205, ENSG00000273217, RELCH, SMPD3, AC025031.4, ENSG00000224616, VPS26C, ITGB1, PIAS1, ZFP69, LINC01410, EXOSC3, AL672277.1, MRTFA, PDP1, LIPA, SCOC, IL5,
AC011511.3, ENSG00000226200, ENSG00000269107, PRPF8, PRELID3BP5, ENSG00000228782, TBC1D25, AL356421.2, ZNF217, UBE2E1, snoZ196, PRMT5, CTBP1-DT, EMC1-AS1, PLEKHH3, PARP4, LINC01134, RPS27A, PRADC1, LOC100288510, AC021016.3, HSPB6, BLOC1S3, PDK4, FKBP14,
ENSG00000279422, GTF3C5, E2F7, ZNF555, CEP295, PHLDA1, SACK1H, NDUFA7, QARS1, IKBKB-DT, XPNPEP3, NCAPH2, PRSS12, LOC124903031, ODAD1, LLGL2, FAM47E, ENSG00000245750, CHCHD3, B4GALT6, PPFIBP1, PLEKHO1, RPIA, AMN1, ANKRD16,
HNRNPUL2-BSCL2, VTRNA1-3, DYNLT3, AC103810.5, ADAMTS7P4, COL16A1, ZNF862, C9orf43, KIF16B, EVI2B, VPS33A, GADD45A, OR10J1, PORCN-DT, AC211433.2, ENSG00000267396, ZMYM2, WFDC3, AC012560.1, AHSA1, ENSG00000238220, MAPK8IP2, EIF2D, NXF1, COMMD9,
ENSG00000228043, RNASEK, NME5, PDCD2L, AKAP19, PSRC1, MTERF3, AC078880.4, HMGCR, VPS39, CD63, AC005944.1, FGF11, AC128687.2, THUMPD2, LINC03033, SLC66A3, BANCR, PTPRF, TBC1D23, NABP1, HTT, SNORD118, STIP1, PPP2R5E,
SSC4D, RPUSD4, PTK6, ENSG00000262352, GRAP2, RANBP17, HSD11B1L, ATP2A2, PHC2, CMTM4, CDC123, UBA6, PDIA3, MT-TH, MEX3C, PARD6B, GRPEL2, TMED2, SPRED1, RGS9BP, MRRF, MS4A6E, SHLD2, GPR157, ENSG00000257808,
UBTD1, NLRP1, MBD4, CD59, PAH, COA6, NT5E, AC117465.1, PLEKHG2, SUPV3L1, ENSG00000255518, DNAH3, CEBPZOS, TUFM, PELI1, HUWE1, PLA2G4C, AC010333.3, AC140481.2, LPCAT4, RPL7P50, ZNF25-DT, USP36, LOC124909376, SYNJ1,
B2M, NRXN2, RPS7P14, AC017083.1, LINC01366, C2orf68, FKBP2, KIFAP3, NDFIP2, SNORD55, PAM, ZNF295-AS1, AC074212.1, SAILR, ENSG00000224086, SLC43A1, ZBTB5, CARHSP1-DT, GRAMD2B, MTR, TMEM182, ICAM1, AC007639.1, PHLDA2, RBM14,
POLA2, SQOR, VAC14, AFF4, AKAP1-DT, MTMR3, ZC2HC1C, CENPS, ACTR2, ENC1, ANKIB1, AL359915.1, YBX1, IFI30, SCARB1, NEPRO-AS1, COPS8-DT, DNAJB12, AFMID, LINC01336, TADA1, ENSG00000274836, STRN3, LOC124900521, CPSF1,
GIMAP7, SETD3, TANGO2, AL008635.1, MTA3, RSL1D1, ARHGDIA, ENSG00000223401, SLC9A2, FGF22, TRABD-AS1, FAM222A, TRIM11, ENSG00000234233, ENSG00000261471, GMNN, VWC2L, RSRC1, HMGA1, SETMAR, ALKBH7, EML6, GATB, CPNE2, PREX1,
TSFM, MPZL1, FARS2, ENSG00000258790, RPS14, PDIA4, NOS3, CNPY4, BAP1, NBPF3, NUP188, RXRA, HELZ, SCAMP4, VDAC3, PRPF39-DT, NR3C2, INKA2, ENSG00000275625, AL844908.2, MAP3K13, MRPS5, MRPS23, ATAD3C, ENSG00000272865,
CMTM3, TMEM105, DUS1L, ENSG00000244286, ABCD2, EEF1E1, MBLAC2, HDAC1, CATIP-AS1, B4GALT5, ENSG00000272259, SLAIN1, RLF, HMX3, PCBP1-AS1, UFL1, ATOX1, MIOS, PNN, ATOSA, TTYH1, AC007731.3, CSF1, USP33, ENSG00000259763,
MED28-DT, E2F5, DSCR9, C1RL, ENSG00000250938, TRAPPC2, SPOUT1, METTL13, RGS19, EFCAB6, ALPL, MBD2, LINC03100, ENSG00000259059, NTMT1, FAM227B, RRAD, CAMP, NENF, PML, HDAC11, ENSG00000269019, SPATA17, GOLT1B, CMAS,
IFT74, TRAPPC3, ZNF688, AP2B1, SIRT2, SLC16A3, ARID4A, HACE1, UBE2J2, FAM131B-AS2, ENSG00000224321, PRXL2C, SKA3, CUTA, RBM33-DT, ZNF774, RHOBTB3, RABGAP1L-DT, AGPS-DT, LTB, TRBJ2-7, CERS4, TSKU-AS1, RSKR, TMEM171,
TH2LCRR, AC011472.3, FAM86HP, TGM5, ZNF773, COL4A3, ENSG00000276991, BICRA-AS2, FLVCR1, MYH9, SCN8A, ENSG00000217585, DBNDD1, CEP83-DT, ZNF346, ENSG00000267321, SECISBP2L, DHODH, LOC101927344, DUX4L18, STAM2, PGBD5, STAT5B, VIRMA, DHRS13,
CNPY3, PLCG1, ADAMTS10, MTHFS, BIRC3, ENSG00000141979, LACTB, RAPGEF3, ENSG00000254979, ENSG00000225521, PHF6, FBXO34, YWHAQ, GLTC1, TRIP6, RASSF3, ENSG00000271938, CYREN, BSDC1, RCL1, CHERP, ENSG00000265888, ENSG00000256073, ZNF225, PSPH,
ENSG00000265118, XKR9, TXNRD1, ENSG00000283234, ENSG00000257221, RNA5SP242, DDN, TSTD1, PDZD9, CSNK2A2, C1orf122, ENSG00000275359, AC006213.2, TP53INP1, PRKAA1, RNU6-1336P, RNASE6, EBNA1BP2, SH2D3A, RPS23, C1orf167, RUNDC3A, C19orf38, TUBA1A, AL450267.1,
ABCF2, RBMX2, AFG1L, CCR4, PRSS36, LY86, ZNF543, KBTBD11-OT1, PAQR4, JRK, Z82244.2, WASF1, CDK17, HCG20, LAT2, OSGEP, TRIM38, TRCR1, ZNF81, H2BC9, LINC01819, AC245014.1, BTBD19, ENSG00000237797, ENSG00000216775,
GALNS, ENSG00000272617, MEF2D, EFCAB5, AP006621.1, AC096577.1, CEP76, TRIM29, CCDC171, TUBA4A, ACSL4, MIR4734, ENSG00000214347, PAK1, ENSG00000260519, RNU6-1213P, NUP85, TBL2, ENSG00000260007, SQSTM1, EIF4G3, WDR44, DDX27, ENSG00000274322, SRRM2-AS1,
ENSG00000267314, ENSG00000215878, DSTN, HBE1, DDX11L5, RFC3, FUS, FBXO6, BPTF, AL137856.1, CHAC2, EMG1, BTN2A3P, AJ009632.2, NKIRAS1, HIBCH, SLFN12L, OTULIN, MAN1A2, MARVELD1, FBXL15, ADORA2A, ENSG00000280186, ZNHIT6, RPL29,
TMEM200A, MIR4527HG, PLEKHA8, LINC02987, IFT88, ENSG00000254906, USP47, WBP1, ID2-AS1, SORBS2-AS1, ENSG00000257199, OTUD5, PPP2R3C, GPR84, FRMD8, ENSG00000111850, HSF2, ENSG00000236017, GTPBP4, DARS2, ENSG00000267477, PTGES3L-AARSD1, ANKRD9, NOTCH4, SETDB1,
NT5C2, SRP54, SEPTIN11, SLC39A6, DNAH2, AC055811.3, TUBA8, AP002008.1, BIN1, ENSG00000263709, MYH10, ATP7A, NOLC1, RPN1, MACF1, AP000777.1, AC018926.2, MFSD6, CLDN14-AS1, TCERG1, RIPOR2, SACK1D, MBOAT7, DUT-AS1, PSMD1,
AC024270.2, BTNL12P, HOXA13, ENSG00000267583, MAPK6-DT, HNRNPL, RFX3, LENG8, CYRIA, B3GNT7, HARS1, RPL41, TPM4, UBE3D, ENSG00000226783, ENSG00000260101, APOLD1, IGSF22, LYPLAL1, CRAMP1, GPX4, RALA, ENSG00000230757, UBE2F, RNU1-52P,
ATP8B2, DCTN5, BAHD1, ZNF497, ENSG00000271565, SHC4, ENSG00000262879, ZFPM1, ZNF174, MIR3926-2, RAB11FIP2, HLA-B, ENSG00000280778, YIF1A, TMEM41A, MYNN, FABP6, ENSG00000228161, ENSG00000219487, KCTD10, RN7SL1, NSFL1C, ANKRD20A5P, RPL38, GOPC,
LINC01770, ENSG00000281126, LIMS1, OAZ3, AC015727.1, KANK2, ABCD3, PIK3CA, PPARA, OCIAD1, ENSG00000133961, RPUSD3, ABCC12, GALNT7, LINC01506, ZNF527, UPK3A, WDR11-DT, ZBED11, AC084782.1, AC104123.1, BIRC5, SLC7A1, ZNF35, FBXL4,
MIR6728, ENSG00000242267, TOB1, ENSG00000278773, COL6A4P1, EPSTI1, ZNF792, RPL23AP5, AK2, TRANK1, LINC01348, IST1, TOX, BMPR2, INO80D, ENSG00000272277, ARL5A, IKBKB, VCAM1, APOBEC3B, EDN2, PCDH1, PSAP, GRK6, CDC42EP4,
HIGD1AP13, DHRS11, OXSM, MSANTD4, RAB13, SHROOM3, SCN3B, NME1, KCNIP3, PARP9, GARNL3, ENSG00000263748, UBA2, ENSG00000283224, CYP27A1, TARBP2, FAM234A, METTL18, LOC105370532, FCHO2, PRPF4, ARID5A, RHNO1, TENT4B, SRGAP2C,
RPL32P3, ENSG00000248693, ENSG00000235366, HAUS4, FOXP4, LIN37, AC104521.1, MIR153-2, RNF25, DHX32, SDCBP, ENSG00000237301, NFATC2IP, GLRA2, BATF, ENSG00000280129, RNF113A, DDX21, GLYR1, ENSG00000275673, ENSG00000258465, DAB1, ENSG00000263212, NDUFA3, ENSG00000271119,
SAFB, OPALIN, XPO1, NUDCD2, CDK10, EAF1, NUP54, RAP1GAP, AC012615.1, NXPE3, RAB30-DT, PHF7, PIR, TGFB1I1, CDK16, TRBJ2-6, CCT6A, POLK, PPP2R1A, ARL15, SNORD70B, CTSB, GCNT3, TAX1BP1-AS1, HNRNPAB,
POLR2E, IDH3A, RDH14, MRPS10, SACK1C, C5orf34, VLDLR, STXBP6, SLC35G1, SORL1-AS1, SEPHS1, LINC01426, ZNF239, FAIM2, ENSG00000269476, ZC3H12C, HMGB1, RNA5SP290, CNTN5, MAP3K21, LILRB4, DBN1, ENSG00000279264, SLC29A1, LINC02389,
RELL1, NECTIN2, MVK, ZFAND6, MIR4638, DEDD, B4GAT1-DT, ATG16L1, ENSG00000268889, PRSS55, RNU6-1014P, BCKDHB, ASF1A, MIR7-3, HLTF, BAIAP2-DT, ENSG00000228327, COA7, ENSG00000267484, KIAA1671, ZNF146, TCL1A, SEC22C, ENSG00000235181, NT5DC4,
TMEM230, C4orf51, ENSG00000255159, SNRNP200, ENSG00000274760, AC245884.8, DEPDC1B, TMEM176A, TSPAN8, ENSG00000282988, FDX2, CSHL1, ENSG00000173366, SLC8A2, SGMS1, ENSG00000253390, CD163L1, SYP, ENSG00000225979, NBPF26, WFDC21P, MAFG, SNUPN, ENSG00000154874, ENSG00000244627,
NEURL3, EIF4A2, MIR4710, CHROMR, NOTCH2, ENSG00000282897, DAP, HMGXB3, G3BP2, ENSG00000225138, MAP1LC3B, HIGD1C, GRK3, ITIH1, RELT, ETFBKMT, MGAT5, ENSG00000259943, TAF13, MTFR2, DNAI1, CDYL, BEND6, ZMYND15, PCGF1,
PRRG4, RBL1, ENSG00000261281, DLST, ALOX12, MYO18B, PARPBP, DENND4B, B4GALT1, CEP85, ENSG00000223478, TOPBP1, BRMS1, ZNF56P, B9D1, HAT1, ZNF133, PLXNA2, MAP3K5, AC092120.1, BRF2, AMD1, NEMP2, EEF1AKMT1, SH2B2,
ST20, FN3KRP, ILDR2, CCDC107, CDK11A, EZR, FDX1, ZNF880, CCNJL, PPIL4, CD19, DPH2, FIZ1, KCNJ5-AS1, ARAF, VTRNA2-1, ACTN1, MYSM1, SLC25A36, TTC39A, DUSP18, CYB5D1, TRGV3, DYNC2H1, MRPL55,
FRMPD4, GRK2, ERG28, MORC2-AS1, PLAC8, EXOC4, BCDIN3D-AS1, DAZL, APOA1, JAKMIP1-DT, XRN2, ESCO2, ENSG00000279799, SETX, PTRH2, ZNF592, ENSG00000272734, SF3B2, KHDC1, MED11, CPSF2, AL442128.2, IFT70B, MDM4, RBPMS2,
ENSG00000231884, BTRC, CHORDC1, FPGS, MIR378D1, DBF4B, MIR5194, RIPOR1, RPA3, CD70, MR1, RASGRF1, AC068389.2, TRAPPC2B, OTX2P2, ZBTB18, ENSG00000267519, POLQ, HMGN4, KATNB1, APP, GFPT2, AC092807.3, ENSG00000283321, AHSA2P,
ATAD5, LINC01270, PLPP5, INSR, PPP1R10, SREK1, WDPCP, NRBP1, RPTOR, RPL23AP79, TMEM70, AL161668.1, AJUBA, FAM86EP, ALOX5AP, TEKT5, UVSSA, MNT, ENSG00000261147, AL355001.2, AC079305.1, NACC2, ENSG00000176007, ENSG00000224220, RPL22,
KLLN, VPS9D1, ST3GAL1, AC005342.1, ENSG00000259489, ELK3, TRPM7, CDC73, GAB1, N4BP2L1, LDLRAP1, ENSG00000274874, ZNF398, RNU6-7, DHX58, PTHLH, COPE, SRCAP, C5orf47, DCTN2, NDUFAF1, ZNF684, MKNK2, MON1A, OSBPL9,
LIG4, ENSG00000205534, AL031123.2, ENSG00000236352, DGAT2, NEMP1, AC139530.1, MAST1, ENSG00000279827, AC008764.6, AGO3, ENSG00000251015, AC004156.1, ARL5B, AC092720.1, EI24, EIPR1, MZT2A, AC068413.1, TMEM129, SLX4, SERINC1, NEURL4, VARS1, AL158207.2,
EPDR1, EIF4ENIF1, EMC8, TMEM263-DT, ZDHHC21, SNAPC3, LOXL1-AS1, MRPL3, EDARADD, DICER1-AS1, THAP11, AC015849.2, NIF3L1, STX5-DT, LOC124904522, HAAO, ENSG00000238123, PSMG2, KDM4D, PRPS1, MAPKAPK5, GNAT1, TMEM97, SNORA57, ZNF8,
SLC9A1, AC010336.1, DCPH1, KIAA0040, ENSG00000230284, ENSG00000225513, MIR4477A, HECA, DPY19L4, ATP5MF, GRIP1, TAPT1, HDLBP, MTMR1, ENSG00000267433, KIF14, RN7SL121P, YY1, DCAF7, AIM2, SYVN1, ACSL5, LOC101927237, MVB12A, RN7SL395P,
PPFIA3, ACLY, AP000892.1, WDR41, PDGFRA, RPL37, ZYX, RAN, ENSG00000230438, ENSG00000227036, IGKV3OR22-2, ENSG00000245552, TPRKB, ENSG00000268088, RGS20, MIR1302-3, HOXA6, C3orf62, SNAI1, SAT2, NWD1, TTLL9, EIF1B, RAB12, LOC124904890,
MYO15A, MGA, ENSG00000250244, MITF, TP53, SLC16A6, RNU6-921P, TNFSF15, SCAI, ELOA, PHF14, HOXC4, ENSG00000267740, ANAPC10, BCL2L2, MAPK7, IDH1-AS1, ECE2, BTF3L4, AL807761.3, SDHAF3, SLBP, ZNF670-ZNF695, LACTB2-AS1, CEP135,
DAAM2-AS1, CDKN2B-AS1, ITPA, UFC1, TMEM250, RN7SL297P, STAG3, RNU5E-6P, GSN, EIF4EBP3, IRX5, ANXA13, REV3L, AC026124.2, HSPBAP1, DBNDD2, ZWILCH, ENSG00000248884, MECR, ZNF865, ZBTB38, RPL9P24, SNX25P1, RAB39B, DNAL1,
LINC02352, TIMM44, EHD3, RPL21, CNGB3, AL451085.1, HSPB1, RNF19A, AL161729.2, SLC35E1, ATL2, CACNG6, MEAF6, RRN3P1, ENSG00000228437, OTOF, KRTAP9-6, ZBTB49, UBR5, LOC105375903, CDH11, SNHG12, AL158211.3, ENSG00000254086, LINC00877,
AC017104.3, INO80B-WBP1, FNTA, ACYP2, ENSG00000257021, ENSG00000236790, APOL3, AC118553.1, SHC1, RBM27, RNU6-743P, SLC39A14, CARF, FKBP10, ARSG, ZNF516-AS1, PSG6, ENSG00000258671, NCBP2AS2, TBC1D16, MIR3662, GLMP, CCNH, LOC101929566, CALB2,
EPHX1, YTHDF1, PPWD1, ENSG00000268061, MIR8074, LRIF1, CD300LG, TIAM1, TRAJ49, TRAPPC10, BCL2L11, LCNL1, DGKH, ENSG00000262304, H2BC12, KPNA1, CDK6, PURA, MAPK12, TMPOP2, AASDHPPT, DNM1, PRR3, KHK, GNA12,
LBH, ZNF587B, UBE2L5, TMEM170A, TAF10, PIGF, STRC, PRH1, AC104984.1, AC110285.5, PRCD, ZNF614, LOC124902453, NYAP1, KNTC1, RAD1, CABIN1, HSH2D, CLCC1, COX10-DT, LINC02541, AC015845.2, ELP5, AC093916.1, AD000671.3,
AC006581.1, SNORD52, DYRK1B, WNK1, AC010761.2, MAPK3, EHF, ENSG00000257129, PEA15, PDCD4, HPS1, AACS, NDUFB1, PRPF19, IRAK4, EID2, H4C8, UEVLD, ELOC, MLH3, ASNSD1, ENSG00000231544, SSRP1, SELENOI, ARHGEF1,
TTYH2, RUSF1-DT, GRIN2C, ENSG00000229388, LOC105369167, PRIM1, ZNF281, CELF3, PRKAB1-AS1, DIS3L2, MIR5588, RPL32, NDUFS3, IL7R, FAU, COX16, CWC27, TMCO4, ENSG00000229291, COPS3, STUB1, LOC105377134, GPD2, TBC1D10C, NRCAM,
DRC11L, APBB3, ENSG00000105694, LTB4R2, PIH1D1, HSPA8, SBK1, RCC1, F11R, CD6, TCP10L3, IL40, NOP56, SDHC, CALM3, CENPS-CORT, MED21, SH3BP1, XPOT, TMEM101, SRGAP2, TCF7, PRMT6, RANGAP1, AANAT,
CISD3, APLP1, ENSG00000233203, IQUB, DIPK1A, H3P31, EXOSC9, RRM2P2, CDC42SE2, MIR4515, ENSG00000277465, CDKAL1, MPND, SSU72, AC004771.3, C15orf61, ZNF823, IL32, SNORC, PCSK4, TNFRSF19, KRTDAP, LOXL2, CCDC92B, TAP2,
ARHGEF37, ZMYND8, PANK1, LY86-AS1, RSAD1, TLR1, AC026202.2, AC079171.1, ENSG00000247199, MTUS1, LINC00886, FSTL5, EID2B, RFKP3, ENSG00000234174, AC016773.1, WDR37, ZNHIT1, KATNAL1, MARCHF8, CDCA4, TMEM41B, ZNF789, MIS18A, GSDMD,
CPLANE1, SET, NEURL2, RAD17, ENSG00000233108, HECW2-AS1, ZFAND2B, CELF2, FIGNL1, HEXA, ABCG4, GANAB, PDS5B, NUDCD3, MIR6083, LOC101929408, ENSG00000260498, ENSG00000231916, LSM10, LOC100289230, PTPRE, ENSG00000255338, CGRRF1, DGLUCY, PPA2,
SOX6, AL121820.2, RASSF1-AS1, AL022313.2, RNU6-1013P, CLCN5, ZNF23, PRC1, HAGHL, SCAF11, MAP4K3, TWF1, ENSG00000279014, BIN2, MYO9A, INVS, SLC6A4, ITGB2, APLF, SMARCD1, NXPH3, CPD, TULP3, AL158835.2, MRPS31P5,
AC114956.3, RBM12B-DT, CDV3, FAM120AOS, HSD17B11, ENTREP3, ITPRID2, PMS2, CFAP57, ENPP4, EXD3, AHCY, ENSG00000260031, DCAF8, CNST, MXD1, CAPRIN2, ZNF557, MCM8-AS1, MAGT1, SCARNA2, ANKLE1, AC011450.1, SRGAP1, AC069209.1,
GNB1-DT, BICRA, RPS20, TAPT1-AS1, SLC37A3, ILF3-DT, ITPKB-IT1, PCGF3, TMED5, UBE2E3, PHF10, TNFSF4, UBA6-DT, YWHAH, DNTTIP2, SCAF4, LINC00303, C8orf82, MTG1, AC147067.2, TSACC, SLC30A3, SEC13, ENSG00000270269, PRH1-PRR4,
TRAJ35, AC005972.3, SMG1, AC011731.1, ENSG00000273724, C22orf46P, MARCKSL1, LCOR, TXNDC9, ANKRD46, DBNL, GREM2, AL133268.3, PDCD11, MIATNB, CIRBP, UBE2G1, ENSG00000214796, PPP1R12B, ORMDL2, POLR3A, AP001432.1, IDI1, TSPAN3, RPL7P3,
GRIPAP1, KAT6A, OGFOD2, SERINC4, ENSG00000225746, GIPC1, ZNF180, PTGES3, COX14, HYAL4, DCDC1, ZBTB48, USP14, TRAK1, LOC338694, CEBPZ, ATP6V0E2-AS1, INAFM2, ACSS1, ENSG00000280987, SLC17A7, TICAM2, ENSG00000245904, NBPF12, ANAPC2,
MCFD2, AL020996.1, SCARNA17, AL161937.1, MRI1, TRGV5P, ZNF319, ENSG00000280435, RRM2B, DTNA, CTSH, SNRPA1, MIR194-2HG, GZMK, PRAME, OR52L2P, DEPDC4, ENSG00000271888, IL6ST-DT, RPS19, TIMELESS, ITGAL, SRSF1, ENSG00000231793, PACS1,
LINC-PINT, SLC39A10, MTMR9, TIFA, CLCN1, TMEM128, ATP11C, CBX7, GCDH, LINC03011, KCNQ1OT1, SMCHD1, PHLPP1, RNF187, CSE1L, ENSG00000270562, PALB2, FBXO48, C22orf23, MIR583, CLN5, ENSG00000224418, LUZP1, NPR3, BAZ1A-AS1,
RGS14, ADAMTS13, ZDHHC20, ANLN, ADCK2, SUGT1P3, RRS1-DT, DMGDH, RTN4RL2, FASN, PRTFDC1, AC116036.2, UNC13D, MEGF8, NF1, MATCAP2, SAMTOR, CFI, PRKX, IFI27L1, KIAA0930, INTU, RNA5SP445, RAB33B-AS1, B4GALT1-AS1,
RBM22, RTEL1-TNFRSF6B, PLD2, CLSPN, NAMPT, ENSG00000254732, EEF1A1P46, AL590483.2, TOP3A, ZNF331, FARP2, OSBPL8, CROCCP2, XIST, ZNF818P, PCTP, POLDIP3, FXR1, SNORA78, ANXA2, PDAP1, STX12, SLC2A5, LRP12, EPB41L4B,
RPS18, GSDME, ENSG00000228976, EXD2, DDHD1, BAZ2B-AS1, DBT, PHF21A, ENSG00000233626, ENSG00000259349, ZNF680, PPP3CA-DT, CD101, RPS6KB1, AC022154.1, LOC101929021, ENSG00000255073, ENTPD6, NAA25, CXXC4, SUPT20H, RALGAPA2, TGDS, DNAJC27-AS1, OGFOD3,
RNVU1-4, MAGI3, ENSG00000261420, GPER1, C5orf24, AC002456.1, TAF6L, RN7SKP13, NOTCH2NLA, LRRIQ3, IL33R, HMGB3P10, PUM1, DDR2, LRIG3, SLC44A1, IGFBP6, CLEC17A, LAX1, GTF2H1, HLA-J, MRPL16, EHD4, UXS1, ABCA7,
SYT8, FXYD7, SNHG1, DNAJB5-DT, HVCN1, TBL1X, ZNF256, ZNF532, SYF2, ENSG00000200649, RAB10, CYP2R1, LINC01634, PA2G4, ZBTB14, TNRC6C, GID4, MKI67, GET4, ZNF250, AC010654.1, ANKRD36B, FBXW11, ENSG00000272172, HM13,
EXOSC5, KLHL17, ENSG00000237753, ZNF554, ZBTB25, ACP1, GHRHR, ENSG00000230832, SPHK1, PHYKPL, FANCM, CARS2, ENSG00000254887, IRF2BPL, MIR1470, PTOV1, FAM3A, SLC25A6, RPS4XP16, RASSF3-AS1, ENSG00000224555, TIMM8B, AIFM1, LINC02728, RING1,
CALU, TRAPPC1, MYO15B, RPRM, ENSG00000256164, RPS6KA5, HCG25, YWHAG, CHEK1, RN7SKP85, ENSG00000248121, ZNF460, PPP1R14B-AS1, GPR18, WBP4, RUNDC3B, ENSG00000231991, VEGFA, DTHD1, SF1, EXTL2, CUL4A, DCUN1D1, PLEC, RNU6-107P,
AC109454.2, EDDM3A, SAPCD2, ENSG00000257379, C14orf93, NRIP1, ENSG00000267140, ZNF416, DCTN6, ENSG00000279491, MPP4, LRRC41, RRAS2, PLAGL2, COLGALT1, SNORA16A, MIB2, AC084809.1, POMT2, APOM, RPL14, MIF4GD, RHCE, CLEC16A, AGO2,
ENSG00000233008, NOCT, LINC03063, ACER2, PAF1, PBX1, DENND6A-DT, UTP23, CTNNBL1, DNAJB9, PEX2, PTCD2, METTL21A, TMEM243, POFUT3, RXYLT1, DENND1C, PRKCD, HOOK2, MRPL1, TMEM54, KRTAP20-1, ENSG00000230952, LINC01972, RABL6,
TMEM208, AC090617.1, PEX5L, TNRC6B, CTBS, SDF2, SEMA6C, SKIDA1, GAB3, CTXN2, AC090844.2, ENSG00000255921, NSMCE3, ANKRD17, LRPAP1, FBXW8, BRD7, NADK, ZSCAN2, NAPA, PPFIA1, LSR, MAFA, XYLT2, AC121338.2

Factor: NFKB2 (nuclear factor kappa B subunit 2)
